# abnormal endolymph

Organism: Mus musculus (genes given as human orthologs)
Source: Harmonizome dataset MPO Gene-Phenotype Associations
Set type: phenotype
Association: gene-phenotype associations from phenotyping studies of knockout mice
Measurement: association by various assays depending on phenotype

any alteration in the normal production (volume) or ionic homeostasis of the fluid contained within the membranous labyrinth of the inner ear; unlike perilymph, endolymph resembles intracellular fluid in composition and has a high concentration of potassium ion and a low concentration of sodium ion (Mammalian Phenotype Ontology, MP_0004885)

Genes (17):
ATP6V0A4, CLDN11, EFNB2, ESPN, FBXO11, FGFR1, FOXI1, GJB6, GRID1, KCNJ10, KIT, POU3F4, SCARB2, SLC12A6, SLC26A4, SLC4A11, TYRP1

Link: http://www.informatics.jax.org/searches/Phat.cgi?id=MP:0004885
